# ptpre

Organism: Homo sapiens
Source: Harmonizome dataset GeneRIF Biological Term Annotations
Set type: biological term
Association: gene-biological term associations from literature-supported statements describing functions of genes
Measurement: association by literature curation

protein tyrosine phosphatase, receptor type, E. The protein encoded by this gene is a member of the protein tyrosine phosphatase (PTP) family. PTPs are known to be signaling molecules that regulate a variety of cellular processes including cell growth, differentiation, mitotic cycle, and oncogenic transformation. Two alternatively spliced transcript variants of this gene have been reported, one of which encodes a receptor-type PTP that possesses a short extracellular domain, a single transmembrane region, and two tandem intracytoplasmic catalytic domains; Another one encodes a PTP that contains a distinct hydrophilic N-terminus, and thus represents a nonreceptor-type isoform of this PTP. Studies of the similar gene in mice suggested the regulatory roles of this PTP in RAS related signal transduction pathways, cytokines induced SATA signaling, as well as the activation of voltage-gated K+ channels. [provided by RefSeq, Jul 2008] (NCBI Entrez Gene Database, 5791)

Genes (5):
CCL5, TBXA2R, RAD50, PTPRE, IL4R
